ZNF200 (zinc finger protein 200)
Homo sapiens, ChEA3 tissue library, adipose

Content: genes co-expressed with the factor in samples of this tissue

Co-expressed genes (300):
ZNF483, XKR4, MGA, RP11-44F14.1, ADD2, SUCLG2P4, RP11-484L7.1, COL19A1, RP11-15G8.1, CA14, SLC18A1, TRMT9B, CCNB3P1, BEND2, FBXO24, GSTO2, RBM22P2, GJA1P1, WBP2NL, FAM74A4, CFAP107, TPH1, ZNF492, RBFOX3, RP11-820K3.2,
RSKR, KCTD9P1, TMEM239, MYH7B, TAT, GCNT3, OTUD4P1, STXBP4, AC012454.4, RP1-34L19.1, NR6A1, GPR83, C10orf67, RP1-296G17.3, ZNF557, TAS2R3, LRRC19, PEAK3, AP004289.2, POU2F3, AICDA, STPG2, NUCLEOLINP1, KB-1980E6.2, RP11-147I3.1,
MKRN9P, AC138517.6, RP11-571F15.3, TMEM266, TNFSF15, RP1-179N16.3, AKNAD1, NDE1, SLC52A1, GDAP1L1, RP11-680E19.1, BCORP1, B3GALT1, ZNF285, TTC39B, ZNF546, RP11-423E7.1, SMIM18, CRB1, NRBF2P5, E2F5, RP11-548H18.2, WI2-89927D4.1, HDAC1P2, CTD-2017C7.3,
AC005752.10, NIFKP4, RPL7P21, RP11-567O18.1, AC083899.1, MIP, LPAR3, BRD7P1, KRT18P5, LCA5L, AC140076.1, ZNF876P, RPL6P2, NOL4, PLD5, ABC7-42418200C9.1, AC008686.1, KIN, FAM186B, TNIP3, CCNL2P1, RP11-109N23.5, TAGLN2P1, NEUROD1, CENPUP2,
RP11-451G4.2, MEIOSIN, DLGAP1, MDGA2, RGS9, RP3-347M6.2, MTCO3P11, OR7E21P, SLC35G3, OR7E55P, SLC13A1, RP11-179A10.2, HNF4A, RP4-673D20.6, RP11-525E9.1, RP11-603J24.7, YBX2P1, EPHX4, STK33P1, RP11-234A1.1, PHF5AP1, THRAP3P1, RP11-349G13.3, IL1RAPL1, RPS7P1,
MKI67P1, RP11-375N9.2, CBX1P2, HTATSF1P1, TBC1D3JP, RP5-928E24.4, AP000357.4, RP3-455H14.1, AOC1, MTRF1LP2, KRTAP5-4, UBE2V1P9, TUBBP2, CTB-60B18.10, SERBP1P5, OR7E148P, PRAMEF17, DNAJC19P1, PTGES3P3, OR4F6, HMGN1P30, TFAP4, CH507-42P11.1, SEC63P2, RP11-159K7.1,
RP11-694O4.1, ATP2C2, RPL7P10, AANAT, EEF1A1P31, RP11-356C4.6, RPL3L, Z69890.1, TNRC18P3, AC074141.3, TATDN2P3, ABC13-47656900H15.1, EEF1A1P33, ZNF791, RPS13P2, RPS4XP13, PSMC1P2, EEF1A1P25, AC009948.7, UBTFL11, LIN52, CYP51A1P2, FTOP1, BTNL8, LRRC74B,
FTH1P11, ATP6V0A2, GBA3, AGBL2, RP11-47F1.1, AC002429.5, RAD54L2, RP11-270M14.1, RIT1, UNC93B3, ATAD5, NLGN3, RP11-72K17.1, B3GAT1, MEIOC, ALG1L1P, METTL16, FANCD2, SYCP3, LRP2BP, TPI1P1, RP11-101E3.5, NKX3-1, ZNF625, PCSK2,
ZMYND10, CNNM2, CACNA1E, OPRK1, TMEM105, GP1BA, ZDHHC15, PXYLP1, CTD-2521M24.13, PABPC1L2A, CTD-2370N5.3, RP11-174O3.3, EMC3-AS1, TMEM121B, RPL32P3, ICA1L, AC004076.9, HACE1, ZNF506, ZNF333, DAW1, KCNJ15, RBMXP4, LINC00431, MIR9-1HG,
ATP8A2, SLC36A2, PPIAL4G, ZNF652, ZNF891, INTS6, SFI1, TTC39C, NFE2L3P1, TUBBP1, CCR4, KCNMB1, EML6, ZBTB8B, PRKCZ, ZNF321P, RBM41, MEGF11, GPR157, AFG2A, CDKL4, ZBTB20, ZNF786, MARVELD2, SERPIND1,
SH3TC2, CEP43, PRKN, OR7E126P, ARHGAP44, ZNF568, USP27X, CD160, GPATCH2, DR1, TPT1P4, ZNF426, STAG2, ZNF273, LCOR, ZC3H8, AP002962.1, CATIP, ACVR2B, DDX11L9, ARGFXP1, MSX1, PCDH15, STK31, RP11-542C16.2,
MYO15A, SKA1, TNRC6B, CD3G, SLX4IP, AC092881.1, ARHGEF26, WIPF3, ZSWIM1, VRK3, MMACHC, DPP6, CDKL1, DSTNP1, ACSF3, CACNB2, LRRC49, SERAC1, PGBD4, RP11-358L22.2, PPIL6, AVL9, LIPG, RBBP5, GDAP2
